Organism: Homo sapiens
Source: GenCC gene-disease validity submissions

Genes (1):
- LPIN1 (lipin 1): strong (autosomal recessive, Ambry Genetics); definitive (autosomal recessive, ClinGen) PMID:18817903 PMID:20583302; strong (autosomal recessive, Labcorp Genetics (formerly Invitae)) PMID:18817903 PMID:20583302; definitive (autosomal recessive, Laboratory for Molecular Medicine); 1 more

Disease: myoglobinuria, acute recurrent, autosomal recessive
Identifier: MONDO:0009992
